ribitol beta-1,4-xylosyltransferase activity
Canis lupus familiaris, Gene Ontology annotations

Catalysis of the reaction: UDP-D-xylose + D-ribitol 5-phosphate-R = UDP + beta1,4-xylosyl-D-ribitol 5-phosphate-R.

Identifier: GO:0120053
Parent terms: is a UDP-xylosyltransferase activity
Aspect: molecular function
Evidence codes: IBA biological aspect of ancestor; IEA electronic annotation

Genes annotated directly (1):
- RXYLT1 (ribitol xylosyltransferase 1): enables, IEA; IBA
